PMC10103953-media-6.xlsx-down-gene
Homo sapiens, Enrichr library Rummagene signatures

Study: PMC10103953
Set type: gene sets mined from supplementary tables of open-access papers
Resource: https://rummagene.com/

Labelled down (449):
ACTB, ACTG1, ACTN1, AHNAK, ANAPC11, ANP32A, ANP32CP, ANXA11, ANXA3, AP1S1, AP2S1, APRT, ARHGDIB, ARPC2, ARPC3, ATOX1, ATP1B1, ATP5F1C, ATP5F1D, ATP5F1E, ATP5F1EP2, ATP5IF1, ATP5MC1, ATP5MC3, ATP5MF,
ATP5MG, ATP5MGL, ATP5MJ, ATP5MK, ATP5PD, ATP5PF, ATP6V0E1, AURKAIP1, B2M, BAMBI, BATF, BCL7C, BOLA3, BRK1, BST2, BZW1, C1QBP, CALM2, CAP1, CAPZB, CARD19, CARHSP1, CCND1, CCT2, CCT3,
CCT6A, CD24, CD47, CD59, CD63, CD9, CEACAM1, CEACAM5, CEACAM6, CEACAM7, CEBPD, CENPX, CFL1, CHCHD1, CHCHD10, CHMP2A, CIB1, CISD3, CITED4, CLDN3, CLDN7, CLTB, CNN3, COA3, COA4,
COMMD3, COPS9, COX5A, COX5B, COX6B1, COX6C, COX7A2, COX7A2P2, COXFA4, CRIP1, CSTB, CTBP2, CYB5A, DBI, DCTPP1, DEGS2, DMKN, DNAJC15, DSP, DUSP4, DYNLL1, DYNLT1, EBPL, ECHS1, EDN1,
EEF1E1, EFHD2, EGLN3, EID1, EIF5A, EIF5AL1, ELF3, ELOB, EMP2, ENAH, ENO1, EPPK1, ERH, EVA1B, EZR, FAM120A, FARP1, FKBP3, FKBP4, FLNA, FLYWCH2, FXYD3, FXYD5, GADD45GIP1, GAPDH,
GATA3, GEMIN6, GFUS, GLUL, GNG5, GNG5B, GOLM1, GPRC5A, GSTM3, GSTO1, GTF2A2, GTF3C6, H1-2, H2AJ, H3-3A, H3-5, HIGD1A, HK1, HMGB1, HNRNPA2B1, HNRNPD, HNRNPM, HRAS, HSBP1, HSD17B10,
HSP90AA1, HSP90AA4P, HSPA8, HSPB1, HSPE1, IER3, IFITM2, IFITM3, IGFBP4, IL13RA1, IMP3, ITGB1BP1, JPT1, KRT18, KRT19, KRT23, KRT7, KRT8, KRT80, KRT81, KTN1, LAMTOR4, LAMTOR5, LAPTM4B, LDHA,
LEPROTL1, LSM2, LSM3, LSM4, LSM5, LSM7, LY6E, MACC1, MACROH2A1, MALSU1, MARCKSL1, MAT2A, MCRIP2, METTL26, MGST3, MICOS10, MICOS13, MIF, MLF2, MRPL12, MRPL13, MRPL14, MRPL15, MRPL20, MRPL21,
MRPL22, MRPL3, MRPL34, MRPL36, MRPL4, MRPL40, MRPL41, MRPL47, MRPL51, MRPL57, MRPS18C, MRPS21, MRPS23, MRPS25, MRPS34, MRPS7, MTLN, MUC1, MYH9, MYL12A, MYL12B, MYL6, MYO1B, MZT2A, MZT2B,
NDUFA12, NDUFA2, NDUFAB1, NDUFAF3, NDUFAF8, NDUFB1, NDUFB10, NDUFB2, NDUFB3, NDUFB4, NDUFB6, NDUFB7, NDUFB8, NDUFB9, NDUFC1, NDUFC2, NDUFC2-KCTD14, NDUFS5, NDUFS6, NDUFV2, NEDD8, NHERF1, NHP2, NME1, NME4,
NOP10, NR2F6, NUTF2, OBP2A, OBP2B, OLA1, ORMDL2, PARK7, PDCD5, PDCD6, PDLIM4, PFDN5, PFN1, PGK1, PGLS, PHB1, PIP, PKM, POLR2F, POLR2H, POLR2L, POLR3K, POMP, PPA1, PPIA,
PPP1R14B, PRDX1, PRDX2, PRELID1, PRKDC, PRLR, PSG1, PSG3, PSG4, PSG6, PSG7, PSG8, PSG9, PSMA1, PSMA2, PSMA4, PSMA5, PSMA7, PSMB1, PSMB2, PSMB3, PSMB5, PSMB7, PSMB8, PSME2,
PSMG4, PTMS, PYCARD, RAB11FIP1, RAB25, RAN, RANBP1, RARA, RBP7, RBX1, REEP5, RER1, REX1BD, RHOA, RHOC, RHOV, RNF213, RPL23, RPL23A, RPL27, RPL27A, RPL7, RPS2, RPS26, RPS26P11,
RRP7A, RRP7BP, RRS1, RUNX1, RUVBL1, S100A1, S100A10, S100A11, S100A13, SCGB2A1, SCGB2A2, SDHC, SDR16C5, SELENOW, SEPTIN9, SERHL, SERHL2, SERPINB1, SET, SETSIP, SF3B6, SFPQ, SH3BGRL3, SKP1, SLC40A1,
SLIRP, SLX9, SMIM19, SMIM22, SNF8, SNRNP25, SNRPB, SNRPC, SNRPD1, SNRPD2, SNRPD3, SNRPE, SNRPF, SNRPG, SNRPGP15, SOX9, SPCS1, SQOR, SRI, SRP14, SRPK1, SRSF2, SRSF3, SRSF7, SRSF9,
SSB, SSBP1, STOML2, SUB1, SUMO2, SYNGR2, SYTL2, TACSTD2, TALDO1, TFAP2B, TFF1, TFF3, TIMCC, TIMM10, TIMM8B, TIMP1, TLE5, TM4SF1, TMA7, TMA7B, TMBIM4, TMC5, TMEM126A, TMEM147, TMEM14B,
TMEM14C, TMEM14DP, TMEM14EP, TMEM160, TMEM165, TMEM179B, TMEM238, TMSB4X, TPI1, TPM1, TPM3, TPM4, TRAPPC2L, TRPS1, TSFM, TSPAN15, TSPO, TUBA1A, TUBB, TUBB4B, TXN, TXNDC17, TYMP, UBA52, UBE2L3,
UBE2L5, UBE2N, UBE2NL, UBL5, UQCC3, UQCR10, UQCR11, UQCRH, UQCRHL, UQCRQ, USP53, VAMP8, VCL, VDAC3, VMP1, VPS29, VSIG10L2, WFDC2, XBP1, XPO1, XRCC5, ZBTB18, ZFP36L2, ZG16B
